Organism: Homo sapiens
Source: miEAA, NPInter mature

microRNAs (13):
hsa-miR-1271-3p, hsa-miR-205-5p, hsa-miR-224-5p, hsa-miR-338-3p, hsa-miR-377-3p, hsa-miR-379-3p, hsa-miR-452-3p, hsa-miR-4676-3p, hsa-miR-488-3p, hsa-miR-495-3p, hsa-miR-5688, hsa-miR-892c-3p, hsa-miR-96-5p

microRNA set: RP11-90P5.2
